GO term: S-adenosyl-L-methionine transmembrane transport
Species: Macaca mulatta
Database: Gene Ontology annotations
Description: The directed movement of S-adenosyl-L-methionine across a membrane.
Identifier: GO:1901962
Synonyms: S-adenosylmethionine transmembrane transport; SAM transmembrane transport
Parent terms: is a S-adenosyl-L-methionine transport; is a transmembrane transport
Child terms with annotated genes: mitochondrial S-adenosyl-L-methionine transmembrane transport (1)
Aspect: biological process
Evidence codes: IEA electronic annotation

Genes annotated directly (1):
- SLC25A26 (solute carrier family 25 member 26): involved in, IEA
